# HP_BIVENTRICULAR_HYPERTROPHY

Organism: Homo sapiens
Source: MSigDB 2026.2.Hs, Human Phenotype Ontology

Biventricular hypertrophy. Thickening of the heart walls in both ventricles. [PMID:28740584]

Members (16):
- ALG12 (ALG12 alpha-1,6-mannosyltransferase)
- ALPK3 (alpha kinase 3)
- ATP6V1E1 (ATPase H+ transporting V1 subunit E1)
- CACNA1D (calcium voltage-gated channel subunit alpha1 D)
- DEF6 (DEF6 guanine nucleotide exchange factor)
- DEPDC5 (DEP domain containing 5, GATOR1 subcomplex subunit)
- FBXO22 (F-box protein 22)
- MYH7 (myosin heavy chain 7)
- MYL2 (myosin light chain 2)
- MYRF (myelin regulatory factor)
- NDUFA11 (NADH:ubiquinone oxidoreductase subunit A11)
- NEXN (nexilin F-actin binding protein)
- POLR1A (RNA polymerase I subunit A)
- PRKAG2 (protein kinase AMP-activated non-catalytic subunit gamma 2)
- TALDO1 (transaldolase 1)
- TNNC1 (troponin C1, slow skeletal and cardiac type)

Exact source: HP:0200128
